Organism: Homo sapiens
Source: Enrichr library PFOCR Pathways 2023
Set type: genes read from a pathway figure of a published paper
Resource: https://pfocr.wikipathways.org/

Genes (9):
MTOR, CDC42, PDK1, MDM2, TSC2, TSC1, RHEB, RICTOR, BAD

Gene set: PMC4409212 F1
Study: PMC4409212
